microRNA set: mir-3547
Species: Rattus norvegicus
Database: miEAA, miRBase Family precursor

microRNAs (1):
rno-mir-3547
